SOX3 (SRY-box transcription factor 3)
Homo sapiens, ChEA3 tissue library, hematopoietic

Content: genes co-expressed with the factor in samples of this tissue

Co-expressed genes (300):
IGHVIII-67-2, CT476828.1, CT476828.10, CT476828.12, CT476828.13, CT476828.14, CT476828.16, CT476828.17, CT476828.18, CT476828.19, CT476828.2, CT476828.23, CT476828.24, CT476828.25, CT476828.3, CT476828.4, CT476828.6, CT476828.9, RP11-93K22.7, VN1R92P, PRAMEF10, RP11-272G22.1, AC006133.7, USP9YP27, SPANXN3,
CYCSP8, TUBB8P5, OR10J7P, CPXCR1, PGAM1P9, OR2M7, CST11, SLC20A1P1, ASCL3, FSHB, RP11-56P9.8, RAB28P3, DPP3P1, OR4D10, RP11-7G12.2, DUX4L8, EEF1A1P40, PNLIP, MTND4P31, CA15P2, VN1R34P, SSU72L4, RP11-118M12.1, AQP12A, LMAN1L,
MTHFR, RP11-795A2.3, RP13-26D14.2, RP11-305A4.5, ADAM3B, OR11K2P, TAS2R2, FAM166AP9, MBD3L4, TRBV25OR9-2, SLC22A7, SLC9B1P3, RP11-852E15.1, C11orf16, DUX4L20, DUX4L22, DUX4L23, DUX4L24, OR1F2P, DUX4L25, CH507-9B2.9, RP11-81M19.3, RP11-275N1.3, CH507-236L23.5, CLUHP5,
HNRNPCP9, H2AB3, C2CD4D, DBX2, RP11-64D22.5, MTCYBP31, YBX1P5, GMPSP1, MBD3L3, PPATP2, PLK5, ORAI2, HNRNPDLP4, TRIM51DP, AQP12B, RP11-809H16.3, OR4U1P, OR10H3, RP11-707M1.7, CICP11, AC007742.3, ELOCP26, HM190170.1, MTND5P18, RP11-404F10.6,
CLEC9A, RP11-572M11.2, TRIM64DP, PCBP3, SPTLC1P3, SCML2P1, RP11-62H7.3, RPS2P25, ZDBF2, SDR9C7, NF1P12, ALG5, RP11-294C11.3, RP11-506H20.2, OR7E129P, TMEM139, CTD-2355J17.2, RP11-520H14.1, HOXD3, ANHX, HMGCS2, HDHD3, RP11-748L13.7, EBLN1, TMEM202,
ELOCP22, PRSS38, IFNA13, HSPA8P18, RPL36AP35, LETM1P2, RP11-723O4.3, SOAT2, RNF7, LRRTM1, PABPC1P12, KARS1P1, CDY5P, CDY9P, OR7E23P, UCN2, RPL5P4, PAX2, RP11-557J10.3, RP11-395C3.1, ZNF840P, NCBP3, CSMD1, AC125238.2, AC130360.8,
RP4-609E1.2, OR4K14, SMLR1, TRIP11, RP4-801G22.3, NHLH2, RP11-438P9.2, FAM166AP5, HOMER2P2, AP000593.5, ACTR5, SLC22A24, DAO, CSNK1G1, CTBP2P1, AP000357.4, RP11-115D7.3, PDXDC1, HAL, KPNA7, PSMD8P1, SNX18P10, UGT2B24P, RP11-416N13.1, OCSTAMP,
RPSAP55, BCAR1, DRD2, CBX1P3, NDUFB3, CAPN13, USP17L20, SAGE4P, BCL2L2-PABPN1, RP11-269M20.1, CTC-459F4.7, KB-1247B1.1, MROH4P, RP11-35D5.4, FAM27D1, SCRT2, RP5-1097F14.1, NEK2P4, RP5-1115A15.2, POU4F3, RP5-1024G6.9, NUTM1, NOP14, LAX1, MTCO3P20,
MGAT4D, ZNF736P1Y, SRP54-AS1, GFI1, NPIPB7, CBX1, CCDC7, G6PC2, CFAP47, RP11-702L6.1, KRT8P4, OR2T12, GOLGA6A, SETP14, TIAM1, USF3, TXNDC2, CDC37, SLTM, CYB5R1, OR5BJ1P, ATP8A2P3, RRM2P2, FAM135B, PCDHGA3,
XKR7, AP2A2, HHAT, CDH13, RP11-511I11.2, RP11-174O3.3, GMNC, PCDHGA4, OTUD1, TMEFF1, USP26, TUBG1P, RSPO3, SPDYE4, SDAD1P2, HASPIN, GLRA3, SEMA5B, RAD23BP3, PRAMEF14, CTD-2026G22.1, ZGRF1, RP11-58A17.3, PRDM10, AC008264.4,
AMMECR1L, RP11-72H11.1, CSPG4P13, PCDHGA2, EFCAB9, PRSS51, CORO2A, PPP1R26P4, SPDYE7P, TBX1, RP11-211N8.6, EPHB3, AL355480.3, RP11-814E24.3, RP11-451H23.1, SLC25A5, SLC1A7, DLX4, CTD-3006G17.2, ARID4A, USP17L7, RP11-244F12.1, OR56A5, VN2R3P, CDH17,
CNBD1, RPL29P30, RBM24, RP3-403A15.1, C16orf96, RP11-457M11.6, TRIM49, DRP2, CYLC1, LMX1A, UBE2V1P2, INSM2, TMEM107, SLITRK2, PCDHGB3, SRPX2, NLRP4, LGSN, CH17-184J24.1, TBX6, RP11-416L21.2, POTEA, ZNF518A, PPP1R2, C1orf185
